# endothelial tip cell fate specification

Organism: Rattus norvegicus
Source: Gene Ontology annotations
Aspect: biological process
Evidence codes: ISO sequence orthology; ISS sequence or structural similarity

The process involved in the specification of identity of an endothelial tip cell. Once specification has taken place, a cell will be committed to differentiate down a specific pathway if left in its normal environment. An endothelial tip cell is a specialized endothelial cell localized to the leading edge of an angiogenic sprout that senses extracellular signals and guides the directed growth of blood vessels.

Genes annotated directly (2):
- Dll1 (delta like canonical Notch ligand 1): involved in, ISS; ISO
- Flvcr2 (FLVCR choline and putative heme transporter 2): acts upstream of or within, ISO

Identifier: GO:0097102
Synonyms: angiogenic tip cell fate specification
Parent terms: is a blood vessel endothelial cell fate specification; part of sprouting angiogenesis
